Organism: Xenopus tropicalis
Source: Alliance of Genome Resources disease annotations
Evidence codes: IEA electronic annotation

Associated genes (1):
- eipr1 (EARP complex and GARP complex interacting protein 1): implicated via orthology, IEA based on EIPR1 (Hsa)

Disease: neurodevelopmental disorder with spasticity, hypoplasia of the corpus callosum, and recurrent infections
An autosomal recessive intellectual developmental disorder that is characterized by global developmental delay apparent from infancy, failure to thrive with poor overall growth, delayed walking or inability to walk, and severe to profoundly impaired intellectual development with absent or poor speech, and that has material basis in homozygous mutation in the EIPR1 gene on chromosome 2p25.
Identifier: DOID:0081465
Parent terms: is a autosomal recessive intellectual developmental disorder
